Organism: Homo sapiens
Source: Enrichr library Elsevier Pathway Collection
Set type: genes taking part in a curated pathway
Resource: http://www.transgene.ru/disease-pathways/

Genes (17):
ACE CCL2 CCN2 CD19 CD22 CXCL8 FBN1 IL10 IL13 IL1A IL6 IRF5 NOS3 PTPN22 TGFB1 TNF TNFSF4

Gene set: Genes with Mutations Associated with Systemic Scleroderma
